# establishment of protein localization to organelle

Organism: Canis lupus familiaris
Source: Gene Ontology annotations
Aspect: biological process
Evidence codes: IBA biological aspect of ancestor; IEA electronic annotation

The directed movement of a protein to a specific location on or in an organelle. Encompasses establishment of localization in the membrane or lumen of a membrane-bounded organelle.

Genes annotated directly (3):
- CD68 (CD68 molecule): involved in, IBA; IEA
- LAMP1 (lysosomal associated membrane protein 1): involved in, IBA; IEA
- LAMP5 (lysosomal associated membrane protein family member 5): involved in, IBA; IEA

Genes annotated directly: involved in, IEA (5):
CSRP3, LAMP2, LAMP3, RAB11A, TSPAN17

Further genes annotated to more specific terms (244):
A0A8I3MH63, A0A8I3MM34, A0A8I3MZE1, A0A8I3N3J2, A0A8I3N554, A0A8I3NW09, A0A8I3NXY6, A0A8I3NZ58, A0A8I3P345, A0A8I3PB37, A0A8I3PEA7, A0A8I3PQB1, A0A8I3Q8C5, A0A8I3QGS6, A0A8I3RQW3, A0A8I3S5W1, A0A8I3SCM9, ACD, AKIRIN2, AP3D1, AP4M1, APPL1, APPL2, ATF2, BAG6,
BCL3, BCS1L, CACNG2, CACNG3, CACNG4, CACNG5, CACNG7, CACNG8, Canis lupus familiaris (dog) Metazoan signal recognition particle RNA (ENSCAFG00000041229.2, ENSCAFG00040022706.1, ENSCAFG00845019535.1), Canis lupus familiaris (dog) Metazoan signal recognition particle RNA (ENSCAFG00000041444.2, ENSCAFG00030013957.1, ENSCAFG00040017535.1, ENSCAFG00845028701.1), Canis lupus familiaris (dog) Metazoan signal recognition particle RNA (ENSCAFG00000042153.2, ENSCAFG00845027846.1), Canis lupus familiaris (dog) Metazoan signal recognition particle RNA (ENSCAFG00000042196.2, ENSCAFG00030020076.1, ENSCAFG00040019631.1, ENSCAFG00845026798.1), Canis lupus familiaris (dog) Metazoan signal recognition particle RNA (ENSCAFG00000042237.2, ENSCAFG00040017067.1, ENSCAFG00845006614.1), Canis lupus familiaris (dog) Metazoan signal recognition particle RNA (ENSCAFG00000042252.2, ENSCAFG00030010340.1, ENSCAFG00040007228.1, ENSCAFG00845023427.1), Canis lupus familiaris (dog) Metazoan signal recognition particle RNA (ENSCAFG00000042373.2, ENSCAFG00030001011.1, ENSCAFG00845017372.1), Canis lupus familiaris (dog) Metazoan signal recognition particle RNA (ENSCAFG00000042820.2, ENSCAFG00030012587.1, ENSCAFG00040019941.1, ENSCAFG00845030461.1), Canis lupus familiaris (dog) Metazoan signal recognition particle RNA (ENSCAFG00000042920.2, ENSCAFG00030013681.1, ENSCAFG00040013118.1, ENSCAFG00845027805.1), Canis lupus familiaris (dog) Metazoan signal recognition particle RNA (ENSCAFG00000045185.2, ENSCAFG00845007298.1), Canis lupus familiaris (dog) Metazoan signal recognition particle RNA (ENSCAFG00000045780.2, ENSCAFG00040011603.1, ENSCAFG00845017566.1), Canis lupus familiaris (dog) Metazoan signal recognition particle RNA (ENSCAFG00000047230.2, ENSCAFG00030014736.1, ENSCAFG00040017318.1, ENSCAFG00845017955.1), Canis lupus familiaris (dog) Metazoan signal recognition particle RNA (ENSCAFG00000048994.2, ENSCAFG00030002007.1, ENSCAFG00040003592.1, ENSCAFG00845004844.1), Canis lupus familiaris (dog) Metazoan signal recognition particle RNA (ENSCAFG00000049202.2, ENSCAFG00030012750.1, ENSCAFG00040023163.1, ENSCAFG00845030746.1), Canis lupus familiaris (dog) Metazoan signal recognition particle RNA (ENSCAFG00000049651.2, ENSCAFG00030000723.1, ENSCAFG00040007484.1, ENSCAFG00845000305.1), Canis lupus familiaris (dog) Metazoan signal recognition particle RNA (ENSCAFG00000055364.1, ENSCAFG00030000284.1, ENSCAFG00040002834.1, ENSCAFG00845002520.1), Canis lupus familiaris (dog) Metazoan signal recognition particle RNA (ENSCAFG00030016144.1, ENSCAFG00845027950.1),
Canis lupus familiaris (dog) Metazoan signal recognition particle RNA (ENSCAFG00040017988.1, ENSCAFG00845027990.1), Canis lupus familiaris (dog) Metazoan signal recognition particle RNA (ENSCAFG00040018826.1, ENSCAFG00845029416.1), CBL, CHMP4A, CLU, COX18, CSE1L, CTCFL, DNAJC15, DNAJC19, DNLZ, E2F3, EDEM1, EIF4ENIF1, FAM53A, FAM53B, FAM53C, GET4, GGA3, GID4, GNPTAB, GOLPH3L, GPN3, GRPEL1, HEATR3,
HERPUD1, HGS, HIKESHI, HSP90AA1, HSPA5, IL10RA, IPO11, IPO13, IPO4, IPO5, IPO7, IPO8, IPO9, KPNA1, KPNA3, KPNA4, KPNA5, KPNA6, KPNA7, KPNB1, LOC100855486, LOC102151683, LOC102152446, LOC102155595, LOC119866208,
LOC119867725, LOC119881676, LOC609753, LONP2, LRSAM1, LRWD1, M6PR, MACROH2A1, MACROH2A2, MAIP1, MON1A, MON1B, MON2, MTX1, MTX3, NABP2, NBR1, NEDD4, NEURL1B, NEURL3, NIPBL, NOTCH1, NUP107, NUP133, NUP153,
NUP155, NUP160, NUP188, NUP214, NUP35, NUP50, NUP54, NUP62, NUP62CL, NUP85, NUP88, NUP93, NUP98, NUTF2, OXA1L, PARP1, PEX1, PEX10, PEX12, PEX13, PEX14, PEX19, PEX2, PEX3, PEX5,
PEX5L, PEX6, PEX7, PIK3R4, POM121C, PRICKLE1, PTPN23, PTTG1IP, PXK, RAB10, RAN, RANBP2, RANGRF, RN7SL1, ROMO1, RPAIN, RUVBL2, SAMM50, SCARB2, SEC13, SEC61A1, SEC61A2, SEC61B, SEC61G, SEC62,
SEC63, SGTA, SGTB, SIRT6, SMURF1, SNF8, SNUPN, SNX16, SORL1, SPCS1, SPCS2, SPCS3, SPRN, SRP14, SRP19, SRP54, SRP68, SRP72, SRP9, SRPRA, SRPRB, SSR3, STAM, STAT3, STK3,
TERT, TIMM17A, TIMM21, TIMM23, TIMM44, TIMM50, TMEM126A, TNPO1, TNPO2, TNPO3, TOMM20, TOMM20L, TOMM22, TOMM34, TOMM40, TOMM40L, TOMM7, TOMM70, TPR, TRAF3IP2, TRAM1, TRAM1L1, TRAM2, UBL4A, VPS13A,
VPS13C, VPS25, VPS28, VPS36, VPS37A, VPS37B, VPS37C, VPS37D, VPS41, VPS4A, VPS53, VPS54, VPS8, WBP2, ZFAND2A, ZFAND2B, ZFAND6, ZFYVE16, ZNF827

Identifier: GO:0072594
Synonyms: establishment of protein localisation to organelle
Parent terms: is a establishment of protein localization
Child terms with annotated genes: protein import into nucleus (74); protein transmembrane import into intracellular organelle (36); protein insertion into mitochondrial membrane (9); ubiquitin-dependent endocytosis (5); establishment of protein localization to chromosome (12); establishment of protein localization to endoplasmic reticulum (64); establishment of protein localization to peroxisome (14); establishment of protein localization to vacuole (44); protein targeting to Golgi apparatus (1)
